# peptidase activator activity (GO:0016504)

Organism: Caenorhabditis elegans
Source: WormEnrichr library GO Molecular Function GeneRIF
Set type: genes linked to the term through PubMed papers that mention both

Genes (10):
- ced-3 (Cell death protein 3 subunit p17)
- csp-2 (Putative inactive caspase subunit p14)
- daf-12 (Nuclear hormone receptor HR3;Nuclear hormone receptor family member daf-12)
- glr-1 (Glutamate receptor 1)
- hsp-90 (Heat shock protein 90)
- mdt-15 (Mediator of RNA polymerase II transcription subunit 15)
- sir-2.1 (NAD-dependent protein deacetylase sir-2.1)
- try-5 (Trypsin-like protease try-5)
- uaf-1 (Splicing factor U2AF 65 kDa subunit)
- usp-46 (Ubiquitin carboxyl-terminal hydrolase 46)
